Disease: MEHMO syndrome
Species: Xenopus laevis
Database: Alliance of Genome Resources disease annotations
Description: A syndromic X-linked intellectual disability characterized by severe intellectual deficit, epilepsy, microcephaly, hypogenitalism and obesity with variable occurrence of growth delay and diabetes that has material basis in hemizygous mutation in the EIF2S3 gene on chromosome Xp22.
Identifier: DOID:0060801
Synonyms: Borck type of X-linked syndromic mental retardation; EIF2S3-RELATED CONDITION; MEHMO; mental retardation, epileptic seizures, hypogonadism and hypogenitalism, microcephaly, and obesity; MRXS20; MRXS25
Parent terms: is a syndromic X-linked intellectual disability; is a X-linked recessive disease; is a microcephaly; is a epilepsy; is a hypogonadism; is a syndrome; is a obesity
Evidence codes: IEA electronic annotation

Associated genes (2):
- eif2s3.L (eukaryotic translation initiation factor 2 subunit gamma L homeolog): implicated via orthology, IEA based on EIF2S3 (Hsa)
- eif2s3.S (eukaryotic translation initiation factor 2 subunit gamma S homeolog): implicated via orthology, IEA based on EIF2S3 (Hsa)
